U4 snRNP
Rattus norvegicus, Gene Ontology annotations

A ribonucleoprotein complex that contains small nuclear RNA U4, a heptameric ring of Sm proteins, as well as several proteins that are unique to the U4 snRNP, most of which remain associated with the U4 snRNA both while the U4 snRNP is free or assembled into the U4/U6 snRNP or into a series of spliceosomal complexes.

Identifier: GO:0005687
Synonyms: snRNP U4
Parent terms: is a spliceosomal snRNP complex
Aspect: cellular component
Evidence codes: IBA biological aspect of ancestor; IEA electronic annotation; ISO sequence orthology; ISS sequence or structural similarity

Genes annotated directly (8):
- LOC120098617 (small nuclear ribonucleoprotein E-like): part of, IBA; IEA
- LOC120100604 (small nuclear ribonucleoprotein G-like): part of, IBA
- Snrpgl1 (small nuclear ribonucleoprotein polypeptide G like 1): part of, IBA; ISO
- Snrpg (small nuclear ribonucleoprotein polypeptide G): part of, IBA; ISO
- ENSRNOG00000063412: part of, IBA; IEA
- Snrpb (small nuclear ribonucleoprotein polypeptides B and B1): part of, ISS; IBA; IEA; ISO
- Snrpd3l1 (small nuclear ribonucleoprotein D3 polypeptide like 1): part of, IBA
- Snrpn (small nuclear ribonucleoprotein polypeptide N): part of, IBA

Genes annotated directly: part of, IEA; ISO (4):
- Prpf31 (pre-mRNA processing factor 31)
- Snrpe (small nuclear ribonucleoprotein polypeptide E)
- Snrpepl2 (small nuclear ribonucleoprotein polypeptide E like 2)
- Snrpf (small nuclear ribonucleoprotein polypeptide F)

Genes annotated directly: part of, ISO (4):
Snrpd3, Snrpd1, Snrpd2, Ddx39b

Genes annotated directly: part of, IEA (32):
LOC120093498, LOC120093500, LOC120093502, LOC120094042, LOC120094539, LOC120094544, LOC120094965, LOC120095799, LOC120096084, LOC120096086, LOC120096437, LOC120096855, LOC120097288, LOC120097634, LOC120097640, LOC120098027, LOC120098028, LOC120099547, LOC120100112, LOC120100498, LOC120101125, LOC120101127, LOC120102121, LOC120102126, LOC120102774,
LOC120103369, LOC120103370, LOC120103371, LOC120103373, Rnu4-1, Rnu4-2, U4
